microRNA set: AC004920.3
Species: Homo sapiens
Database: miEAA, NPInter mature

microRNAs (15):
hsa-miR-195-3p, hsa-miR-500b-5p, hsa-miR-15b-5p, hsa-miR-424-5p, hsa-miR-362-5p, hsa-miR-503-3p, hsa-miR-670-5p, hsa-miR-6835-3p, hsa-miR-22-3p, hsa-miR-146b-5p, hsa-miR-16-1-3p, hsa-miR-324-3p, hsa-miR-497-3p, hsa-miR-330-3p, hsa-miR-758-3p
